Organism: Homo sapiens
Source: Harmonizome dataset Pathway Commons Protein-Protein Interactions
Set type: interacting protein
Association: protein-protein associations from low-throughput or high-throughput protein-protein interaction data
Measurement: association by data aggregation

Genes (22):
HSPA5 CANX RYK GNB2 STT3A RNF7 IRS4 FLNA BACE1 COPA GNAI3 VPS35 MTNR1B GNAI1 PDIA6 UBC GNAI2 GNB4 PPM1G YWHAQ PI4KA FURIN

Gene list: ITM2C
integral membrane protein 2C.  (NCBI Entrez Gene Database, 81618)
Link: http://www.ncbi.nlm.nih.gov/gene/81618
